# RING1 (ring finger protein 1) (part 5 of 9)

Organism: Homo sapiens
Source: GTRD 20.06
Method: at least one ChIP-seq meta-cluster of the factor in the promoter, -1000 to +100 bp from the transcription start site

Bound genes, continued:
ENSG00000266950, ENSG00000266953, ENSG00000266969, ENSG00000266989, ENSG00000267001, ENSG00000267002, ENSG00000267019, ENSG00000267022, ENSG00000267036, ENSG00000267046, ENSG00000267063, ENSG00000267088, ENSG00000267102, ENSG00000267116, ENSG00000267129, ENSG00000267140, ENSG00000267144, ENSG00000267147, ENSG00000267150, ENSG00000267162, ENSG00000267179, ENSG00000267184, ENSG00000267188, ENSG00000267191, ENSG00000267199,
ENSG00000267239, ENSG00000267245, ENSG00000267261, ENSG00000267278, ENSG00000267282, ENSG00000267292, ENSG00000267299, ENSG00000267312, ENSG00000267321, ENSG00000267332, ENSG00000267333, ENSG00000267334, ENSG00000267336, ENSG00000267340, ENSG00000267348, ENSG00000267360, ENSG00000267376, ENSG00000267383, ENSG00000267384, ENSG00000267395, ENSG00000267404, ENSG00000267416, ENSG00000267422, ENSG00000267426, ENSG00000267433,
ENSG00000267446, ENSG00000267456, ENSG00000267472, ENSG00000267475, ENSG00000267526, ENSG00000267530, ENSG00000267533, ENSG00000267550, ENSG00000267552, ENSG00000267554, ENSG00000267557, ENSG00000267558, ENSG00000267559, ENSG00000267583, ENSG00000267592, ENSG00000267595, ENSG00000267623, ENSG00000267640, ENSG00000267642, ENSG00000267648, ENSG00000267654, ENSG00000267661, ENSG00000267676, ENSG00000267681, ENSG00000267733,
ENSG00000267736, ENSG00000267745, ENSG00000267750, ENSG00000267760, ENSG00000267765, ENSG00000267767, ENSG00000267773, ENSG00000267778, ENSG00000267779, ENSG00000267794, ENSG00000267797, ENSG00000267799, ENSG00000267852, ENSG00000267881, ENSG00000267905, ENSG00000267952, ENSG00000267980, ENSG00000267986, ENSG00000267990, ENSG00000268034, ENSG00000268061, ENSG00000268067, ENSG00000268083, ENSG00000268107, ENSG00000268140,
ENSG00000268153, ENSG00000268186, ENSG00000268266, ENSG00000268295, ENSG00000268336, ENSG00000268364, ENSG00000268434, ENSG00000268518, ENSG00000268564, ENSG00000268582, ENSG00000268589, ENSG00000268595, ENSG00000268723, ENSG00000268729, ENSG00000268758, ENSG00000268790, ENSG00000268797, ENSG00000268849, ENSG00000268858, ENSG00000268869, ENSG00000268992, ENSG00000268997, ENSG00000269019, ENSG00000269032, ENSG00000269035,
ENSG00000269037, ENSG00000269038, ENSG00000269054, ENSG00000269082, ENSG00000269095, ENSG00000269110, ENSG00000269118, ENSG00000269119, ENSG00000269139, ENSG00000269148, ENSG00000269179, ENSG00000269236, ENSG00000269303, ENSG00000269304, ENSG00000269307, ENSG00000269388, ENSG00000269419, ENSG00000269473, ENSG00000269514, ENSG00000269516, ENSG00000269533, ENSG00000269546, ENSG00000269547, ENSG00000269646, ENSG00000269711,
ENSG00000269737, ENSG00000269749, ENSG00000269755, ENSG00000269761, ENSG00000269800, ENSG00000269806, ENSG00000269811, ENSG00000269837, ENSG00000269848, ENSG00000269921, ENSG00000269939, ENSG00000269945, ENSG00000269954, ENSG00000269961, ENSG00000270024, ENSG00000270084, ENSG00000270090, ENSG00000270098, ENSG00000270149, ENSG00000270177, ENSG00000270228, ENSG00000270236, ENSG00000270252, ENSG00000270269, ENSG00000270299,
ENSG00000270316, ENSG00000270324, ENSG00000270330, ENSG00000270332, ENSG00000270343, ENSG00000270354, ENSG00000270371, ENSG00000270382, ENSG00000270405, ENSG00000270411, ENSG00000270427, ENSG00000270433, ENSG00000270435, ENSG00000270455, ENSG00000270469, ENSG00000270475, ENSG00000270492, ENSG00000270494, ENSG00000270503, ENSG00000270504, ENSG00000270555, ENSG00000270587, ENSG00000270591, ENSG00000270593, ENSG00000270604,
ENSG00000270607, ENSG00000270610, ENSG00000270614, ENSG00000270620, ENSG00000270623, ENSG00000270666, ENSG00000270673, ENSG00000270682, ENSG00000270690, ENSG00000270705, ENSG00000270706, ENSG00000270708, ENSG00000270710, ENSG00000270711, ENSG00000270712, ENSG00000270713, ENSG00000270727, ENSG00000270728, ENSG00000270754, ENSG00000270761, ENSG00000270767, ENSG00000270775, ENSG00000270788, ENSG00000270798, ENSG00000270799,
ENSG00000270808, ENSG00000270812, ENSG00000270839, ENSG00000270870, ENSG00000270872, ENSG00000270876, ENSG00000270889, ENSG00000270897, ENSG00000270917, ENSG00000270919, ENSG00000270927, ENSG00000270929, ENSG00000270945, ENSG00000270957, ENSG00000270980, ENSG00000270982, ENSG00000270992, ENSG00000270993, ENSG00000271002, ENSG00000271013, ENSG00000271022, ENSG00000271040, ENSG00000271071, ENSG00000271086, ENSG00000271099,
ENSG00000271101, ENSG00000271109, ENSG00000271113, ENSG00000271119, ENSG00000271129, ENSG00000271163, ENSG00000271173, ENSG00000271180, ENSG00000271181, ENSG00000271219, ENSG00000271230, ENSG00000271232, ENSG00000271251, ENSG00000271253, ENSG00000271275, ENSG00000271318, ENSG00000271335, ENSG00000271338, ENSG00000271361, ENSG00000271365, ENSG00000271380, ENSG00000271385, ENSG00000271412, ENSG00000271414, ENSG00000271423,
ENSG00000271437, ENSG00000271443, ENSG00000271462, ENSG00000271490, ENSG00000271494, ENSG00000271525, ENSG00000271559, ENSG00000271573, ENSG00000271576, ENSG00000271609, ENSG00000271616, ENSG00000271657, ENSG00000271666, ENSG00000271707, ENSG00000271711, ENSG00000271714, ENSG00000271727, ENSG00000271741, ENSG00000271784, ENSG00000271849, ENSG00000271855, ENSG00000271857, ENSG00000271880, ENSG00000271888, ENSG00000271938,
ENSG00000271977, ENSG00000271991, ENSG00000272057, ENSG00000272068, ENSG00000272078, ENSG00000272081, ENSG00000272086, ENSG00000272135, ENSG00000272145, ENSG00000272146, ENSG00000272154, ENSG00000272160, ENSG00000272162, ENSG00000272172, ENSG00000272192, ENSG00000272195, ENSG00000272205, ENSG00000272250, ENSG00000272259, ENSG00000272269, ENSG00000272277, ENSG00000272346, ENSG00000272384, ENSG00000272389, ENSG00000272410,
ENSG00000272431, ENSG00000272438, ENSG00000272442, ENSG00000272443, ENSG00000272446, ENSG00000272459, ENSG00000272502, ENSG00000272523, ENSG00000272524, ENSG00000272525, ENSG00000272546, ENSG00000272556, ENSG00000272562, ENSG00000272619, ENSG00000272639, ENSG00000272647, ENSG00000272657, ENSG00000272660, ENSG00000272663, ENSG00000272677, ENSG00000272679, ENSG00000272693, ENSG00000272721, ENSG00000272741, ENSG00000272752,
ENSG00000272762, ENSG00000272772, ENSG00000272801, ENSG00000272815, ENSG00000272822, ENSG00000272853, ENSG00000272869, ENSG00000272888, ENSG00000272894, ENSG00000272897, ENSG00000272921, ENSG00000272933, ENSG00000272967, ENSG00000272969, ENSG00000272994, ENSG00000273004, ENSG00000273015, ENSG00000273025, ENSG00000273047, ENSG00000273049, ENSG00000273084, ENSG00000273106, ENSG00000273129, ENSG00000273142, ENSG00000273154,
ENSG00000273155, ENSG00000273179, ENSG00000273184, ENSG00000273217, ENSG00000273244, ENSG00000273249, ENSG00000273252, ENSG00000273259, ENSG00000273269, ENSG00000273270, ENSG00000273272, ENSG00000273291, ENSG00000273297, ENSG00000273299, ENSG00000273340, ENSG00000273345, ENSG00000273352, ENSG00000273432, ENSG00000273433, ENSG00000273472, ENSG00000273571, ENSG00000273596, ENSG00000273623, ENSG00000273654, ENSG00000273674,
ENSG00000273724, ENSG00000273734, ENSG00000273750, ENSG00000273767, ENSG00000273784, ENSG00000273796, ENSG00000273800, ENSG00000273812, ENSG00000273957, ENSG00000273961, ENSG00000273998, ENSG00000274019, ENSG00000274020, ENSG00000274051, ENSG00000274064, ENSG00000274114, ENSG00000274167, ENSG00000274173, ENSG00000274212, ENSG00000274214, ENSG00000274225, ENSG00000274293, ENSG00000274310, ENSG00000274317, ENSG00000274346,
ENSG00000274396, ENSG00000274397, ENSG00000274468, ENSG00000274551, ENSG00000274562, ENSG00000274605, ENSG00000274647, ENSG00000274664, ENSG00000274717, ENSG00000274740, ENSG00000274775, ENSG00000274798, ENSG00000274827, ENSG00000274832, ENSG00000274864, ENSG00000274874, ENSG00000274934, ENSG00000274977, ENSG00000275011, ENSG00000275038, ENSG00000275084, ENSG00000275134, ENSG00000275144, ENSG00000275146, ENSG00000275157,
ENSG00000275294, ENSG00000275348, ENSG00000275361, ENSG00000275381, ENSG00000275395, ENSG00000275400, ENSG00000275406, ENSG00000275419, ENSG00000275468, ENSG00000275480, ENSG00000275589, ENSG00000275645, ENSG00000275646, ENSG00000275675, ENSG00000275688, ENSG00000275733, ENSG00000275772, ENSG00000275785, ENSG00000275811, ENSG00000275833, ENSG00000275871, ENSG00000275919, ENSG00000275939, ENSG00000275942, ENSG00000275944,
ENSG00000275945, ENSG00000275997, ENSG00000276039, ENSG00000276067, ENSG00000276087, ENSG00000276116, ENSG00000276141, ENSG00000276185, ENSG00000276210, ENSG00000276277, ENSG00000276302, ENSG00000276332, ENSG00000276375, ENSG00000276386, ENSG00000276397, ENSG00000276426, ENSG00000276427, ENSG00000276460, ENSG00000276486, ENSG00000276496, ENSG00000276528, ENSG00000276530, ENSG00000276538, ENSG00000276586, ENSG00000276609,
ENSG00000276627, ENSG00000276680, ENSG00000276685, ENSG00000276722, ENSG00000276755, ENSG00000276758, ENSG00000276763, ENSG00000276771, ENSG00000276805, ENSG00000276828, ENSG00000276859, ENSG00000276868, ENSG00000276873, ENSG00000276958, ENSG00000276975, ENSG00000276991, ENSG00000277013, ENSG00000277041, ENSG00000277072, ENSG00000277103, ENSG00000277112, ENSG00000277171, ENSG00000277269, ENSG00000277288, ENSG00000277357,
ENSG00000277413, ENSG00000277422, ENSG00000277426, ENSG00000277427, ENSG00000277460, ENSG00000277479, ENSG00000277500, ENSG00000277502, ENSG00000277511, ENSG00000277524, ENSG00000277542, ENSG00000277544, ENSG00000277553, ENSG00000277598, ENSG00000277599, ENSG00000277602, ENSG00000277611, ENSG00000277694, ENSG00000277737, ENSG00000277755, ENSG00000277757, ENSG00000277782, ENSG00000277878, ENSG00000277941, ENSG00000277971,
ENSG00000277994, ENSG00000278009, ENSG00000278013, ENSG00000278020, ENSG00000278050, ENSG00000278077, ENSG00000278106, ENSG00000278130, ENSG00000278144, ENSG00000278181, ENSG00000278193, ENSG00000278205, ENSG00000278234, ENSG00000278324, ENSG00000278332, ENSG00000278334, ENSG00000278342, ENSG00000278388, ENSG00000278395, ENSG00000278400, ENSG00000278404, ENSG00000278408, ENSG00000278410, ENSG00000278419, ENSG00000278441,
ENSG00000278478, ENSG00000278480, ENSG00000278487, ENSG00000278572, ENSG00000278577, ENSG00000278582, ENSG00000278621, ENSG00000278655, ENSG00000278678, ENSG00000278694, ENSG00000278736, ENSG00000278773, ENSG00000278778, ENSG00000278819, ENSG00000278860, ENSG00000278865, ENSG00000278877, ENSG00000278883, ENSG00000278901, ENSG00000278905, ENSG00000278909, ENSG00000278915, ENSG00000278922, ENSG00000278928, ENSG00000278939,
ENSG00000278944, ENSG00000278945, ENSG00000278949, ENSG00000278964, ENSG00000278966, ENSG00000278969, ENSG00000278973, ENSG00000278983, ENSG00000278986, ENSG00000278991, ENSG00000278999, ENSG00000279001, ENSG00000279011, ENSG00000279014, ENSG00000279021, ENSG00000279029, ENSG00000279035, ENSG00000279036, ENSG00000279040, ENSG00000279061, ENSG00000279063, ENSG00000279065, ENSG00000279066, ENSG00000279067, ENSG00000279071,
ENSG00000279075, ENSG00000279083, ENSG00000279086, ENSG00000279089, ENSG00000279092, ENSG00000279093, ENSG00000279097, ENSG00000279106, ENSG00000279114, ENSG00000279119, ENSG00000279120, ENSG00000279123, ENSG00000279126, ENSG00000279128, ENSG00000279137, ENSG00000279140, ENSG00000279152, ENSG00000279161, ENSG00000279173, ENSG00000279176, ENSG00000279181, ENSG00000279184, ENSG00000279199, ENSG00000279201, ENSG00000279204,
ENSG00000279212, ENSG00000279219, ENSG00000279220, ENSG00000279227, ENSG00000279233, ENSG00000279243, ENSG00000279244, ENSG00000279253, ENSG00000279257, ENSG00000279259, ENSG00000279269, ENSG00000279277, ENSG00000279284, ENSG00000279296, ENSG00000279306, ENSG00000279326, ENSG00000279329, ENSG00000279336, ENSG00000279339, ENSG00000279340, ENSG00000279347, ENSG00000279353, ENSG00000279361, ENSG00000279363, ENSG00000279387,
ENSG00000279388, ENSG00000279397, ENSG00000279407, ENSG00000279423, ENSG00000279429, ENSG00000279430, ENSG00000279432, ENSG00000279433, ENSG00000279446, ENSG00000279447, ENSG00000279450, ENSG00000279452, ENSG00000279473, ENSG00000279474, ENSG00000279478, ENSG00000279481, ENSG00000279502, ENSG00000279504, ENSG00000279507, ENSG00000279510, ENSG00000279520, ENSG00000279522, ENSG00000279532, ENSG00000279543, ENSG00000279546,
ENSG00000279550, ENSG00000279557, ENSG00000279572, ENSG00000279579, ENSG00000279581, ENSG00000279584, ENSG00000279586, ENSG00000279588, ENSG00000279593, ENSG00000279605, ENSG00000279608, ENSG00000279609, ENSG00000279613, ENSG00000279631, ENSG00000279635, ENSG00000279641, ENSG00000279648, ENSG00000279653, ENSG00000279672, ENSG00000279673, ENSG00000279681, ENSG00000279686, ENSG00000279689, ENSG00000279690, ENSG00000279691,
ENSG00000279718, ENSG00000279724, ENSG00000279737, ENSG00000279742, ENSG00000279752, ENSG00000279758, ENSG00000279781, ENSG00000279785, ENSG00000279792, ENSG00000279796, ENSG00000279799, ENSG00000279803, ENSG00000279809, ENSG00000279817, ENSG00000279818, ENSG00000279827, ENSG00000279835, ENSG00000279840, ENSG00000279852, ENSG00000279859, ENSG00000279865, ENSG00000279877, ENSG00000279879, ENSG00000279884, ENSG00000279886,
ENSG00000279900, ENSG00000279901, ENSG00000279905, ENSG00000279906, ENSG00000279923, ENSG00000279929, ENSG00000279930, ENSG00000279936, ENSG00000279937, ENSG00000279942, ENSG00000279962, ENSG00000279963, ENSG00000279964, ENSG00000279970, ENSG00000279971, ENSG00000279976, ENSG00000279979, ENSG00000279988, ENSG00000279989, ENSG00000280017, ENSG00000280032, ENSG00000280034, ENSG00000280040, ENSG00000280043, ENSG00000280046,
ENSG00000280061, ENSG00000280064, ENSG00000280069, ENSG00000280082, ENSG00000280089, ENSG00000280097, ENSG00000280109, ENSG00000280117, ENSG00000280121, ENSG00000280122, ENSG00000280125, ENSG00000280129, ENSG00000280132, ENSG00000280138, ENSG00000280139, ENSG00000280160, ENSG00000280166, ENSG00000280168, ENSG00000280186, ENSG00000280187, ENSG00000280188, ENSG00000280196, ENSG00000280200, ENSG00000280211, ENSG00000280212,
ENSG00000280216, ENSG00000280231, ENSG00000280248, ENSG00000280257, ENSG00000280262, ENSG00000280266, ENSG00000280281, ENSG00000280295, ENSG00000280299, ENSG00000280302, ENSG00000280303, ENSG00000280305, ENSG00000280308, ENSG00000280316, ENSG00000280319, ENSG00000280326, ENSG00000280331, ENSG00000280338, ENSG00000280340, ENSG00000280359, ENSG00000280362, ENSG00000280367, ENSG00000280369, ENSG00000280377, ENSG00000280380,
ENSG00000280387, ENSG00000280389, ENSG00000280394, ENSG00000280399, ENSG00000280401, ENSG00000280406, ENSG00000280408, ENSG00000280414, ENSG00000280416, ENSG00000280419, ENSG00000280426, ENSG00000280429, ENSG00000280440, ENSG00000280444, ENSG00000280449, ENSG00000280454, ENSG00000280494, ENSG00000280530, ENSG00000280537, ENSG00000280560, ENSG00000280571, ENSG00000280607, ENSG00000280671, ENSG00000280683, ENSG00000280717,
ENSG00000280734, ENSG00000280778, ENSG00000280817, ENSG00000280852, ENSG00000280890, ENSG00000280893, ENSG00000280916, ENSG00000280987, ENSG00000281039, ENSG00000281126, ENSG00000281182, ENSG00000281273, ENSG00000281311, ENSG00000281501, ENSG00000281548, ENSG00000281620, ENSG00000281641, ENSG00000281656, ENSG00000281808, ENSG00000281825, ENSG00000281880, ENSG00000282034, ENSG00000282278, ENSG00000282413, ENSG00000282502,
ENSG00000282527, ENSG00000282682, ENSG00000282728, ENSG00000282732, ENSG00000282804, ENSG00000282827, ENSG00000282836, ENSG00000282840, ENSG00000282852, ENSG00000282870, ENSG00000282885, ENSG00000282897, ENSG00000282922, ENSG00000282933, ENSG00000282940, ENSG00000282943, ENSG00000282968, ENSG00000282980, ENSG00000282988, ENSG00000282995, ENSG00000282996, ENSG00000283000, ENSG00000283016, ENSG00000283023, ENSG00000283040,
ENSG00000283057, ENSG00000283064, ENSG00000283084, ENSG00000283101, ENSG00000283108, ENSG00000283117, ENSG00000283123, ENSG00000283133, ENSG00000283138, ENSG00000283141, ENSG00000283142, ENSG00000283143, ENSG00000283149, ENSG00000283151, ENSG00000283155, ENSG00000283176, ENSG00000283189, ENSG00000283196, ENSG00000283197, ENSG00000283198, ENSG00000283208, ENSG00000283224, ENSG00000283233, ENSG00000283234, ENSG00000283251,
ENSG00000283263, ENSG00000283269, ENSG00000283294, ENSG00000283299, ENSG00000283304, ENSG00000283316, ENSG00000283321, ENSG00000283328, ENSG00000283332, ENSG00000283352, ENSG00000283366, ENSG00000283403, ENSG00000283411, ENSG00000283430, ENSG00000283519, ENSG00000283525, ENSG00000283529, ENSG00000283533, ENSG00000283549, ENSG00000283563, ENSG00000283571, ENSG00000283580, ENSG00000283590, ENSG00000283619, ENSG00000283625,
ENSG00000283635, ENTHD1, ENTPD1, ENTPD1-AS1, ENTPD2, ENTPD3, ENTPD3-AS1, ENTPD4, ENTPD5, ENTPD7, ENTPD8, ENTR1, ENTREP1, ENTREP2, ENTREP3, ENY2, EOGT, EP300, EP400, EP400P1, EPAS1, EPB41, EPB41L1, EPB41L2, EPB41L3,
EPB41L4A, EPB41L4A-DT, EPB41L4B, EPB41L5, EPB42, EPC1, EPC2, EPCAM, EPCIP, EPCIP-AS1, EPDR1, EPHA1, EPHA10, EPHA2, EPHA4, EPHA7, EPHA8, EPHB1, EPHB2, EPHB3, EPHB4, EPHB6, EPHX1, EPHX2, EPHX4,
EPIST, EPM2A, EPM2AIP1, EPN1, EPN2, EPN3, EPO, EPOR, EPRS1, EPS15, EPS15-AS1, EPS15L1, EPS8, EPS8L1, EPS8L2, EPS8L3, EPSTI1, ERAL1, ERAP1, ERBB2, ERBB3, ERBIN, ERC1, ERCC1, ERCC2,
ERCC3, ERCC4, ERCC5, ERCC6, ERCC6L2, ERCC6L2-AS1, ERCC8, EREG, ERF, ERG, ERG28, ERGIC1, ERGIC3, ERH, ERI1, ERI2, ERI3, ERI3-IT1, ERICH1, ERICH3, ERICH4, ERICH5, ERICH6, ERICH6-AS1, ERICH6B,
ERLEC1, ERLIN1, ERLIN2, ERMAP, ERMARD, ERN1, ERO1A, ERP29, ERP44, ERRFI1, ERV3-1, ERVK3-1, ERVW-1, ESAM, ESAM-AS1, ESCO1, ESCO2, ESD, ESF1, ESPL1, ESPN, ESPNL, ESR2, ESRG, ESRP1,
ESRP2, ESRRA, ESRRB, ESRRG, ESYT1, ESYT2, ESYT3, ETAA1, ETF1, ETFA, ETFB, ETFDH, ETFRF1, ETFRF1P1, ETNK1, ETNK1-DT, ETNK2, ETNPPL, ETS1, ETS2, ETV1, ETV2, ETV4, ETV5, ETV5-AS1,
ETV6, EVA1A, EVA1B, EVA1C, EVC, EVC2, EVI5, EVI5L, EVL, EVPLL, EVX2, EWSAT1, EWSR1, EXD1, EXD2, EXD3, EXO1, EXOC1, EXOC2, EXOC3, EXOC3L2, EXOC4, EXOC5, EXOC5P1, EXOC6,
EXOC6B, EXOC7, EXOC8, EXOG, EXOSC1, EXOSC10, EXOSC2, EXOSC3, EXOSC4, EXOSC5, EXOSC6, EXOSC7, EXOSC8, EXOSC8P1, EXOSC9, EXPH5, EXT1, EXT2, EXTL1, EXTL3, EXTL3-AS1, EYA1, EYA2, EYA3, EZH1,
EZH2, EZR, EZR-AS1, F11-AS1, F11R, F13A1, F2, F2R, F2RL2, F3, F5, FA2H, FAABTP, FAAH, FAAP100, FAAP20, FAAP24, FABP1, FABP5, FABP5P3, FABP6, FADS1, FADS2, FADS3, FADS6,
FAF1, FAF2, FAH, FAHD1, FAHD2A, FAHD2B, FAIM2, FALEC, FAM107B, FAM110A, FAM110C, FAM111A, FAM111A-DT, FAM111B, FAM114A1, FAM114A2, FAM117A, FAM117B, FAM120A, FAM120AOS, FAM120B, FAM124A, FAM124B, FAM131A, FAM131B,
FAM131B-AS2, FAM131C, FAM133B, FAM133EP, FAM133FP, FAM133GP, FAM135A, FAM135A-AS1, FAM135B, FAM13A, FAM13B, FAM13C, FAM149A, FAM149B1, FAM149DP, FAM151B, FAM151B-DT, FAM153A, FAM157A, FAM161A, FAM161B, FAM162A, FAM163A, FAM167A, FAM168A,
FAM169A, FAM169BP, FAM170B, FAM171A1, FAM171B, FAM174A-DT, FAM174B, FAM174C, FAM178B, FAM180A, FAM181A, FAM181B, FAM184A, FAM185A, FAM186B, FAM187A, FAM187B, FAM193A, FAM193B, FAM194C, FAM204A, FAM20A, FAM20B, FAM20C, FAM217A,
FAM217B, FAM219A, FAM219B, FAM21EP, FAM221A, FAM221B, FAM222A, FAM222A-AS1, FAM222B, FAM225B, FAM227A, FAM227B, FAM228A, FAM228B, FAM229B, FAM234A, FAM237A, FAM237B, FAM240B, FAM241B, FAM242A, FAM24B, FAM25A, FAM25BP, FAM25EP,
FAM30A, FAM3B, FAM3C, FAM3D, FAM41C, FAM43A, FAM47A, FAM47E, FAM47E-STBD1, FAM50B, FAM53A, FAM53B, FAM66B, FAM76A, FAM76AP1, FAM76B, FAM78B, FAM81A, FAM86B3P, FAM86C1P, FAM86C2P, FAM86EP, FAM86HP, FAM87A, FAM89A,
FAM89B, FAM8A1, FAM90A24, FAM91A1, FAM99B, FAM9B, FAN1, FANCA, FANCB, FANCD2, FANCD2OS, FANCE, FANCG, FANCI, FANCL, FANCM, FANK1, FANK1-AS1, FAR1, FAR2P2, FAR2P3, FARP1, FARP2, FARS2-AS1, FASN,
FASTK, FASTKD1, FASTKD2, FASTKD3, FASTKD4, FAT1, FAT3, FAUP3, FAUP4, FAXC, FAXDC2, FBF1, FBH1, FBLIM1, FBLL1, FBLN1, FBLN2, FBLN5, FBLN7, FBN1, FBN1-DT, FBN2, FBN3, FBRS, FBRSL1,
FBXL12, FBXL13, FBXL14, FBXL15, FBXL16, FBXL17, FBXL18, FBXL19, FBXL19-AS1, FBXL2, FBXL20, FBXL22, FBXL3, FBXL5, FBXL6, FBXL7, FBXL8, FBXL9P, FBXO10, FBXO11, FBXO15, FBXO17, FBXO2, FBXO21, FBXO22,
FBXO24, FBXO25, FBXO27, FBXO28, FBXO3, FBXO30, FBXO31, FBXO32, FBXO33, FBXO34, FBXO34-AS1, FBXO36, FBXO38, FBXO39, FBXO4, FBXO41, FBXO42, FBXO43, FBXO44, FBXO45, FBXO46, FBXO47, FBXO6, FBXO9, FBXW11,
FBXW2, FBXW4, FBXW7, FBXW8, FBXW9, FCAMR, FCER1G, FCF1, FCGR1A, FCGR2A, FCGR3A, FCGR3B, FCGRT, FCHO1, FCHO2, FCHSD1, FCHSD2, FCMR, FCN1, FCRL1, FCRL3, FCRL4, FCRL6, FCSK, FDFT1,
FDPS, FDX1, FDX2, FDXACB1, FDXR, FEM1AP2, FEM1B, FEN1, FENDRR, FER1L4, FER1L5, FER1L6-AS1, FERMT1, FERMT2, FERMT3, FES, FETUB, FEZ2, FEZF1-AS1, FEZF2, FFAR2, FFAR3, FGD3, FGD5, FGD5-AS1,
FGD5P1, FGD6, FGF1, FGF10, FGF10-AS1, FGF11, FGF12, FGF12-AS1, FGF12-AS2, FGF18, FGF19, FGF20, FGF22, FGF5, FGF6, FGF8, FGF9, FGFBP2, FGFBP3, FGFBP3-AS1, FGFR1, FGFR1OP2, FGFR2, FGFR3, FGFR4,
FGFRL1, FGGY, FGL1, FGL2, FH, FHAD1, FHIP1B, FHIP2A, FHIP2B, FHL1, FHL1P1, FHL2, FHL3, FHOD1, FHOD3, FIBCD1, FICD, FIG4, FIGN, FIGNL1, FIGNL2, FIGNL2-DT, FILIP1L, FIP1L1, FIRRM,
FIS1, FITM2, FIZ1, FJX1, FKBP10, FKBP11, FKBP14, FKBP15, FKBP1A, FKBP1B, FKBP3, FKBP4, FKBP4P6, FKBP5, FKBP6, FKBP6P1, FKBP7, FKBP8, FKBP9, FKBPL, FKRP, FKTN, FKTN-AS1, FLACC1, FLAD1,
FLCN, FLG-AS1, FLI1, FLII, FLJ12825, FLJ30679, FLJ33534, FLJ38576, FLJ42393, FLNA, FLNB, FLOT2, FLRT2, FLRT2-AS1, FLRT3, FLT1, FLT1P1, FLT3, FLT3LG, FLT4, FLVCR1, FLVCR1-DT, FLVCR2, FLYWCH1, FLYWCH2,
FMC1, FMC1-LUC7L2, FMN1, FMN2, FMNL1, FMNL2, FMNL3, FMO1, FMO5, FMOD, FN1, FN3K, FN3KRP, FNBP1, FNBP1L, FNDC1, FNDC10, FNDC11, FNDC3A, FNDC3B, FNDC4, FNDC5, FNIP1, FNIP2, FNTA,
FNTB, FO393419.2, FO704657.1, FOCAD, FOCAD-AS1, FOLH1, FOLR1, FOLR3, FOLR3P1, FOS, FOSB, FOSL1, FOSL2, FOSL2-AS1, FOXA1, FOXB1, FOXB2, FOXD1, FOXD3-AS1, FOXD4L4, FOXD4L5, FOXE1, FOXF2-DT, FOXG1, FOXH1,
FOXI1, FOXI3, FOXJ1, FOXJ2, FOXJ3, FOXK1, FOXK2, FOXL2, FOXL2NB, FOXM1, FOXN1, FOXN2, FOXN3, FOXN3-AS1, FOXN3-AS2, FOXN4, FOXO1, FOXO3, FOXO3B, FOXO4, FOXO6-AS1, FOXP1, FOXP2, FOXP4, FOXP4-AS1,
FOXQ1, FOXR1, FOXRED1, FOXRED2, FOXS1, FP565171.1, FPGS, FPGT, FPGT-TNNI3K, FRA10AC1, FRAS1, FRAT1, FRAT2, FREM1, FRG1BP, FRG1CP, FRG1FP, FRG1HP, FRG1JP, FRMD1, FRMD3, FRMD3-AS1, FRMD4A, FRMD4B, FRMD5,
FRMD6, FRMD6-AS1, FRMD8, FRMPD1, FRMPD2, FRRS1, FRRS1L, FRS2, FRS3, FRY, FRYL, FRZB, FSAF1, FSCN1, FSCN3, FSD1, FSD1L, FSIP1, FSIP2, FST, FSTL3, FSTL4, FSTL5, FTCD, FTCDNL1,
FTH1, FTH1P10, FTH1P2, FTH1P25, FTH1P6, FTHL18P, FTLP19, FTLP20, FTMT, FTO, FTOP1, FTSJ1, FTSJ3, FUBP1, FUBP3, FUCA1, FUCA2, FURIN, FUS, FUT1, FUT3, FUT4, FUT5, FUT6, FUT7,
FUT8, FUZ, FXN, FXNP2, FXR1, FXR2, FXYD2, FXYD3, FXYD4, FXYD5, FXYD6, FXYD6-AS1, FXYD6-FXYD2, FXYD7, FYB1, FYB2, FYCO1, FYN, FYRD1, FYTTD1, FZD3, FZD4, FZD4-DT, FZD6, FZD8,
FZD9, FZR1, G0S2, G2E3, G2E3-AS1, G3BP1, G3BP2, G6PC3, GAA, GAB1, GAB2, GAB4, GABARAP, GABARAPL2, GABARAPL3, GABBR1, GABBR2, GABPA, GABPB1, GABPB2, GABRA1, GABRA4, GABRA5, GABRA6, GABRB1,
GABRB3, GABRG3, GABRP, GABRR2, GACAT1, GACAT3, GAD1, GAD2, GADD45B, GADL1, GAK, GAL, GAL3ST1, GALC, GALE, GALK1, GALK2, GALM, GALNS, GALNT1, GALNT10, GALNT11, GALNT12, GALNT13, GALNT14,
GALNT16, GALNT17, GALNT18, GALNT2, GALNT3, GALNT6, GALNT8, GALNT9, GALNTL5, GALT, GAMT, GAMTP2, GANAB, GANC, GAPDH, GAPDHP51, GAPDHP58, GAPLINC, GAPVD1, GAR1, GAR1-DT, GAREM1, GAREM2, GARIN1B, GARIN2,
GARIN5A, GARNL3, GARRE1, GARS1, GART, GAS1, GAS1RR, GAS2, GAS2L1P2, GAS5, GAS6-DT, GAS7, GATA2, GATA3, GATA3-AS1, GATA4, GATA6, GATA6-AS1, GATAD2A, GATAD2B, GATC, GATD1, GATM, GBA1, GBA1LP,
GBA2, GBGT1, GBX1, GBX2, GBX2-AS1, GC, GCA, GCAT, GCAWKR, GCC1, GCC2, GCFC2, GCGR, GCH1, GCHFR, GCK, GCKR, GCLC, GCLM, GCM1, GCM2, GCN1, GCNT1, GCNT2, GCNT3,
GCOM1, GCSAML, GCSH, GCSHP2, GCSIR, GDA, GDAP1, GDAP1L1, GDAP2, GDE1, GDF15, GDF9, GDI1, GDI2, GDNF, GDPD1, GDPD4, GDPD5, GDPGP1, GEM, GEMIN2, GEMIN4, GEMIN5, GEMIN6, GEMIN7,
GEMIN8, GEN1, GET1, GET3, GET4, GFAP, GFI1, GFI1B, GFM1, GFM2, GFOD1, GFOD2, GFOD3P, GFPT1, GFPT2, GFRA1, GFRA2, GFUS, GFY, GGA1, GGA2, GGA3, GGACT, GGCT, GGCTP1,
GGCX, GGH, GGN, GGNBP2, GGPS1, GGT1, GGT5, GGT7, GGTA1, GGTA2P, GGTLC2, GH2, GHDC, GHET1, GHITM, GHR, GHRH, GHRHR, GHRL, GID8, GIGYF2, GIHCG, GIMAP5, GIMAP7, GIN1,
GINS1, GINS2, GINS3, GIP, GIPC1, GIPC2, GIPR, GIT2, GJA5, GJB2, GJB3, GJB6, GJB7, GJC1, GJC3, GJD2, GJD3, GK, GK2, GK5, GKAP1, GKN2, GLB1, GLB1L, GLB1L2,
GLB1L3, GLCCI1, GLCE, GLDC, GLDN, GLE1, GLG1, GLI1, GLI2, GLI3, GLI4, GLIPR1, GLIPR1L1, GLIPR1L2, GLIPR2, GLIS1, GLIS3, GLIS3-AS1, GLMP, GLO1, GLOD4, GLP2R, GLRA1, GLRX, GLRX2,
GLRX5, GLRX5P3, GLS, GLS2, GLT1D1, GLT8D1, GLT8D2, GLTC1, GLTP, GLTPD2, GLUD1, GLUD1P2, GLUD1P3, GLUL, GLULP4, GLYATL1, GLYATL1-AS1, GLYCTK, GLYR1, GM2A, GM2AP2, GMCL1P2, GMDS, GMDS-DT, GMFB,
GMIP, GML, GMNC, GMNN, GMPPA, GMPR, GMPR2, GMPS, GMPSP1, GNA11, GNA12, GNA13, GNA14, GNA15, GNA15-DT, GNAI1, GNAI2, GNAI3, GNAL, GNAO1, GNAO1-DT, GNAQ, GNAS, GNAS-AS1, GNAT1,
GNAT2, GNAZ, GNB1, GNB1L, GNB2, GNB3, GNB4, GNB5, GNE, GNG10, GNG12, GNG2, GNG3, GNG4, GNG5, GNG7, GNGT1, GNL1, GNL2, GNL3, GNL3LP1, GNPAT, GNPDA1, GNPDA2, GNPNAT1,
GNPTG, GNRH2, GNRHR2, GNS, GOLGA1, GOLGA2, GOLGA2P11, GOLGA3, GOLGA4, GOLGA5, GOLGA6A, GOLGA6L7, GOLGA6L9, GOLGA7, GOLGA7B, GOLGA7B-DT, GOLGA8A, GOLGA8B, GOLGB1, GOLIM4, GOLM1, GOLM2, GOLPH3, GOLPH3L, GOLT1B,
GON4L, GON7, GOPC, GORAB, GORAB-AS1, GOSR1, GOSR2, GOT1, GOT1-DT, GOT1L1, GOT2P1, GOT2P3, GP2, GP6, GPA33, GPAA1, GPALPP1, GPAM, GPANK1, GPAT4, GPATCH1, GPATCH11, GPATCH2, GPATCH2L, GPATCH4,
GPATCH8, GPBP1, GPC1, GPC1-AS1, GPC2, GPC4, GPCPD1, GPD1, GPD2, GPER1, GPHB5, GPHN, GPHRA, GPI, GPLD1, GPM6A, GPN1, GPN2, GPN3, GPNMB, GPR107, GPR132, GPR135, GPR137, GPR137B,
GPR137C, GPR146, GPR150, GPR156, GPR157, GPR158, GPR15LG, GPR160, GPR161, GPR162, GPR176, GPR179, GPR180, GPR19, GPR199P, GPR21, GPR25, GPR27, GPR33, GPR35, GPR39, GPR42, GPR75, GPR75-ASB3, GPR78,
GPR83, GPR85, GPR89P, GPRACR, GPRC5A, GPRC5B, GPRC5C, GPRC5D-AS1, GPRIN1, GPRIN2, GPS1, GPS2, GPS2P1, GPSM1, GPSM3, GPT2, GPX2, GPX3, GPX4, GPX5, GRAMD1A, GRAMD1B, GRAMD1C, GRAMD2A, GRAMD2B,
GRAMD4P1, GRAP2, GRB10, GRB14, GRB2, GRB7, GREB1, GREB1L, GREB1L-AS1, GREB1L-DT, GREM1-AS1, GREM2, GRHL1, GRHL2, GRHL2-DT, GRHL3, GRHPR, GRIA1, GRIA4, GRID1-AS2, GRID2, GRID2IP, GRIFIN, GRIK4, GRIN1,
GRIN2A, GRIN2B, GRIN2C, GRIN3A, GRIN3B, GRIP1, GRIP2, GRIPAP1, GRK1, GRK2, GRK3, GRK3-AS1, GRK4, GRK5-AS1, GRK6, GRK7, GRM1, GRM3, GRM4, GRM5P1, GRM6, GRM7, GRM8, GRN, GRPEL1,
GRPEL2, GRSF1, GS1-24F4.2, GSAP, GSDMA, GSDME, GSE1, GSEC, GSG1L, GSG1L2, GSK3A, GSK3B, GSK3B-DT, GSKIP, GSN, GSN-AS1, GSPT1, GSR, GSS, GSTA4, GSTCD, GSTK1, GSTM2, GSTM3, GSTM4,
GSTM5, GSTO1, GSTO2, GSTO3P, GSTP1, GSTZ1, GSX1, GTF2A1, GTF2A1-AS1, GTF2A1L, GTF2A2, GTF2B, GTF2E2, GTF2F2, GTF2F2P2, GTF2H1, GTF2H3, GTF2H4, GTF2H5, GTF2I, GTF2I-AS1, GTF2IP4, GTF2IRD1, GTF2IRD1P1, GTF2IRD2
